Organism: Homo sapiens
Source: GenCC gene-disease validity submissions

Genes (1):
- HNRNPH1 (heterogeneous nuclear ribonucleoprotein H1): strong (autosomal dominant, Labcorp Genetics (formerly Invitae)) PMID:300986 PMID:29938792; strong (autosomal dominant, PanelApp Australia) PMID:29938792 PMID:32335897; supportive (autosomal dominant, Orphanet) PMID:29938792 PMID:32335897

Disease: neurodevelopmental disorder with craniofacial dysmorphism and skeletal defects
Identifier: MONDO:0859301
